# PMC2686735__F5

Organism: Homo sapiens
Source: Harmonizome dataset PFOCR Pathway Figure Associations 2023
Set type: pathway

Map of BCR-pathway (Pathway Figure Optical Character Recognition, )

Genes (17):
- BAD (BCL2 associated agonist of cell death)
- BCL6 (BCL6 transcription repressor)
- BIK (BCL2 interacting killer)
- BLNK (B cell linker)
- CDC42 (cell division cycle 42)
- ELK1 (ETS transcription factor ELK1)
- GRB2 (growth factor receptor bound protein 2)
- GSK3B (glycogen synthase kinase 3 beta)
- HRAS (HRas proto-oncogene, GTPase)
- LYN (LYN proto-oncogene, Src family tyrosine kinase)
- MAPK13 (mitogen-activated protein kinase 13)
- PTEN (phosphatase and tensin homolog)
- RAC1 (Rac family small GTPase 1)
- SDS (serine dehydratase)
- SHE (Src homology 2 domain containing E)
- VAV1 (vav guanine nucleotide exchange factor 1)
- VAV2 (vav guanine nucleotide exchange factor 2)

Study: PMC2686735
Link: https://pfocr.wikipathways.org/figures/PMC2686735__F5.html
